Organism: Homo sapiens
Source: miEAA, miRPathDB GO Biological process mature

microRNAs (1):
hsa-miR-5589-3p

microRNA set: negative regulation of IRE1-mediated unfolded protein response
